# PD218393

Organism: Homo sapiens
Source: Probes & Drugs

Targets (6):
- ALDH1A1 (aldehyde dehydrogenase 1 family member A1): biochemical pActivity 5.65
- FTL (ferritin light chain): biochemical pActivity 4.4
- HSD17B10 (hydroxysteroid 17-beta dehydrogenase 10): biochemical pActivity 4.6
- MAPT (microtubule associated protein tau): biochemical pActivity 4.75
- SMN1 (survival of motor neuron 1, telomeric): biochemical pActivity 8.46
- TGR: biochemical pActivity 4.65
